Organism: Homo sapiens
Source: ChEA3 tissue library, lung
Content: genes co-expressed with the factor in samples of this tissue

Co-expressed genes (300):
TEX30, ZNF92, C11orf98, RPA3, LSM5, PET100, AIMP2, ANAPC10, YAE1, EEF1E1, SSBP1, CYCS, MRPL50, PSMA3, ASF1A, MRPS14, NDUFB6, SDHAF3, RPP40, ISCA2, UQCRQ, SLIRP, POLR1F, NXT1, PMS2P10,
EXOSC3P1, UQCR11, GGCT, NDUFA13, PPIAP21, PMS2P6, PLGRKT, RP11-345J4.5, LSM6, GTF3A, POP4, TIMM8A, MRPL39, PEX3, MRPL13, DPY30, OCIAD2, COA3, ALG6, METTL5, H2AZ1, PSMA2, PSMG3, COXFA4, HIKESHI,
TBCC, MRPS24, PSME2, CCDC126, BUD31, PSMB1, MRPS9, MRM2, RBM34, MRPL1, ROMO1, FBXO4, RPP21, MRPS26, MRPL32, ZNRD2, THYN1, NR2C2AP, WDR83OS, TXNDC9, VRK1, GEMIN7, RP11-64K7.1, ORC5, DNAAF2,
MPHOSPH6, EXOSC8, PET117, NDUFB7, PSMA5, BEX5, XPA, NDUFAB1, NDUFB9, DNAJC2, RPL26L1, SLC67A1-AS, BOLA3, SAAL1, PSPHP1, ARL4A, NDUFB3, RP11-313P13.4, MRPL21, UCHL3, SNRPC, BEX2, TMA16, PAK1IP1, PSMB3,
XRCC4, SNRNP25, XAGE1A, RPL7P6, CNOT7, UQCC3, NGDN, NIFK, PRDX2, SELENOH, NDUFA1, FASTKD2, CCDC167, EIF6, BUD23, TASP1, NME1, EIF3M, NUDT1, STEAP1B, HIBCH, RP11-208G20.2, MRPL36, DDX56, RP11-646D13.1,
CBX3, CAPZA2, UNC50, VTA1, UQCC4, LAGE3, FDX2, FAM174C, PTS, ATRAID, MRPL15, NDUFA11, SNRPD2, POLR2K, DCAF13, GMNN, XAGE1B, GRPEL1, BZW2, DGUOK, SRPRB, TOMM5, PSMG1, KBTBD3, NAA20,
MRPL18, NOP16, MRPL27, DNAJC19, HAUS7, HAUS1, STYXL1, SNRPG, C1GALT1C1, ARMCX5, TIMM10, SFT2D1, ZNG1B, METTL23, MRPL19, ACTR5, PSMA7, SLC35F2, POLR2G, PSMC2, CKS2, LSM2, UQCC2, SRFBP1, CISD2,
TGDS, TRMT112, MRPS17, NDUFC1, RPL36AL, RFC4, TAF9, MRPL11, PRDX3, EIF2S1, ATP5MC1, LTV1, TP53RK, PDCD6, TTF1, TMEM218, RPL7P32, BCCIP, SDHD, MICOS13, ALG5, MRPS30, MTX2, RP11-111K18.1, TMEM216,
MRPS18C, ELOF1, BOLA1, ZSCAN16, SNW1, NOL7, IMMP1L, RPF2, NCBP2AS2, MRPL58, MRPS7, MRPL17, PSMA1, SAA1, STAG3L4, PSMB9, NUP62CL, DCUN1D5, GADD45GIP1, SNRPE, PSMD10, MRPL22, BTF3L4P2, TFPT, EXOSC9,
ADIRF, PSMC6, NCK1, COIL, SNRNP27, SUMO1, EED, RP11-270C12.3, ZNF600, ANKRD49, COMMD8, ATPSCKMT, LSM7, MT-CYB, APOO, CENPS-CORT, NEDD8, BANF1, AK6, DUSP23, ABRACL, TOMM6, UBL5, EXOSC4, RP11-423H2.1,
PDCD5, VPS25, SUCLA2, NDUFB10, TMEM147, C14orf119, ZNF815P, TIMM21, CD320, H3-3B, LSM8, MNAT1, ERCC8, RBMX2, MRPL55, TYW1, TH, HBS1L, NDUFA12, MRPL2, UMPS, FAM185A, PTRH2, PHLDA2, ATP5MJ,
NDUFB2, ABT1, TRMT61B, COPS8, NDUFS8, MRPL51, MDH1, DEMA1, LCORL, AC055733.1, TMEM14A, ZNF195, PDE6D, RP11-592N21.1, RFC2, PPIA, ALG13, TAF11, PYURF, CKLF, MRPL34, NHP2, KCTD14, PPIH, IFT43

Transcription factor: ZNF138 (zinc finger protein 138)
